Organism: Homo sapiens
Source: miEAA, NPInter mature

microRNAs (5):
- hsa-miR-369-3p
- hsa-miR-374a-3p
- hsa-miR-374b-3p
- hsa-miR-374c-5p
- hsa-miR-655-3p

microRNA set: CASP3P1
